Human gammaherpesvirus 8 ORF16 (gene: ORF16)
Homo sapiens, Enrichr library Virus-Host PPI P-HIPSTer 2020

Set type: human proteins that interact, or are predicted to interact, with a virus or viral protein
Resource: http://phipster.org/

Genes (29):
YWHAG, HSPA5, STAT3, YWHAH, SIRT1, GRB2, CTNNB1, PSMD4, TRIM28, BAK1, PSMD1, UBD, STAT1, ATM, UBC, SFN, BAD, HSPA4, EP300, BAG3, EZR, YWHAE, YWHAZ, APP, YWHAB,
YWHAQ, BBC3, SRC, HSPA8
